# Effector memory T cell, Stomach, Gastric Cancer

Organism: Homo sapiens
Source: CellMarker 2.0
Tissue: Stomach
Condition: Gastric Cancer

Marker genes (18):
- PRKY (protein kinase Y-linked (pseudogene)): experiment (PMID 34054812)
- SND1-IT1 (SND1 intronic transcript 1): reported as C7orf54; experiment (PMID 34054812)
- EWSR1 (EWS RNA binding protein 1): experiment (PMID 34054812)
- GDPD5 (glycerophosphodiester phosphodiesterase domain containing 5): experiment (PMID 34054812)
- IL7R (interleukin 7 receptor): experiment (PMID 34976204)
- AKT3 (AKT serine/threonine kinase 3): experiment (PMID 34054812)
- RUNX3 (RUNX family transcription factor 3): experiment (PMID 34976204)
- TBCD (tubulin folding cofactor D): experiment (PMID 34054812)
- TRA (T cell receptor alpha locus): experiment (PMID 34054812)
- TBC1D5 (TBC1 domain family member 5): experiment (PMID 34054812)
- CCR2 (C-C motif chemokine receptor 2): experiment (PMID 34054812)
- LTK (leukocyte receptor tyrosine kinase): experiment (PMID 34054812)
- CXCR3 (C-X-C motif chemokine receptor 3): experiment (PMID 34976204)
- MEFV (MEFV innate immunity regulator, pyrin): experiment (PMID 34054812)
- NFATC4 (nuclear factor of activated T cells 4): experiment (PMID 34054812)
- FLI1 (Fli-1 proto-oncogene, ETS transcription factor): experiment (PMID 34054812)
- DDX17 (DEAD-box helicase 17): experiment (PMID 34054812)
- EZR (ezrin): reported as VIL2; experiment (PMID 34054812)

Cell Ontology: CL:0000813
Papers: Immune Landscape of Gastric Carcinoma Tumor Microenvironment Identifies a Peritoneal Relapse Relevant Immune Signature. Frontiers in immunology 2021 (PMID 34054812) | Single-cell RNA sequencing reveals a pro-invasive cancer-associated fibroblast subgroup associated with poor clinical outcomes in patients with gastric cancer. Theranostics 2022 (PMID 34976204)
